Organism: Danio rerio
Source: Alliance of Genome Resources disease annotations
Evidence codes: IEA electronic annotation

Associated genes (1):
- tbc1d32 (TBC1 domain family, member 32): implicated via orthology, IEA based on TBC1D32 (Hsa)

Disease: retinitis pigmentosa 100
A retinitis pigmentosa characterized by the onset of night blindness in childhood or young adulthood, followed by progressive visual field constriction and that has material basis in compound heterozygous mutation in the TBC1D32 gene on chromosome 6q22.
Identifier: DOID:0061298
Synonyms: RP100; TBC1D32-RELATED DISORDER
Parent terms: is a autosomal recessive disease; is a retinitis pigmentosa
